ceramide 1-phosphate transport
Aspergillus nidulans FGSC A4, Gene Ontology annotations

The directed movement of a ceramide 1-phosphate into, out of or within a cell, or between cells, by means of some agent such as a transporter or pore.

Identifier: GO:1902389
Parent terms: is a phospholipid transport; is a ceramide transport
Aspect: biological process
Evidence codes: IEA electronic annotation

Genes annotated directly (1):
- ANIA_03147 (GLTP domain-containing protein): involved in, IEA
